microRNA set: RP11-265N7.2
Species: Homo sapiens
Database: miEAA, NPInter mature

microRNAs (2):
- hsa-miR-146b-5p
- hsa-miR-214-5p
